# negative regulation of neutrophil apoptotic process

Organism: Mus musculus
Source: Gene Ontology annotations
Aspect: biological process
Evidence codes: IMP mutant phenotype; ISO sequence orthology

Any process that stops, prevents, or reduces the frequency, rate, or extent of neutrophil apoptotic process.

Genes annotated directly (4):
- Cxcr2 (C-X-C motif chemokine receptor 2): involved in, ISO
- Fcgr2b (Fc receptor, IgG, low affinity IIb): involved in, ISO
- Il18 (interleukin 18): involved in, ISO
- Itpkb (inositol 1,4,5-trisphosphate 3-kinase B): acts upstream of or within, IMP PMID:18339802

Identifier: GO:0033030
Synonyms: down regulation of neutrophil apoptosis; down-regulation of neutrophil apoptosis; downregulation of neutrophil apoptosis
Parent terms: is a regulation of neutrophil apoptotic process; is a negative regulation of myeloid cell apoptotic process; is a negative regulation of leukocyte apoptotic process
Regulates: negatively regulates neutrophil apoptotic process
